microRNA set: lnc-MC
Species: Homo sapiens
Database: miEAA, NPInter mature

microRNAs (1):
hsa-miR-199a-5p
